microRNA set: 6,7-dihydropteridine reductase activity (GO:0004155)
Species: Homo sapiens
Database: miEAA, GO Annotations indirect mature

microRNAs (63):
- hsa-miR-940
- hsa-miR-1273h-5p
- hsa-miR-648
- hsa-miR-655-5p
- hsa-miR-4451
- hsa-miR-6831-5p
- hsa-miR-7106-5p
- hsa-miR-149-3p
- hsa-miR-485-5p
- hsa-miR-4768-3p
- hsa-let-7b-5p
- hsa-miR-4478
- hsa-miR-3689b-3p
- hsa-miR-3929
- hsa-miR-1910-3p
- hsa-miR-3689c
- hsa-miR-4302
- hsa-miR-3689a-3p
- hsa-miR-6893-5p
- hsa-miR-582-5p
- hsa-miR-1827
- hsa-miR-1911-3p
- hsa-miR-30b-3p
- hsa-miR-4717-3p
- hsa-miR-8077
- hsa-miR-3192-5p
- hsa-miR-6883-5p
- hsa-miR-4663
- hsa-miR-4500
- hsa-miR-7160-5p
- hsa-miR-6780a-5p
- hsa-miR-6785-5p
- hsa-miR-6771-5p
- hsa-miR-4645-5p
- hsa-miR-4514
- hsa-let-7a-5p
- hsa-miR-26b-5p
- hsa-let-7d-5p
- hsa-let-7f-5p
- hsa-miR-98-5p
- hsa-miR-6746-5p
- hsa-miR-6511a-5p
- hsa-miR-6779-5p
- hsa-miR-6808-5p
- hsa-miR-4692
- hsa-miR-4728-5p
- hsa-let-7e-5p
- hsa-miR-4673
- hsa-miR-4649-3p
- hsa-miR-665
- hsa-miR-7851-3p
- hsa-miR-34a-5p
- hsa-miR-490-3p
- hsa-miR-101-3p
- hsa-miR-6884-5p
- hsa-miR-6799-5p
- hsa-miR-298
- hsa-let-7c-5p
- hsa-let-7g-5p
- hsa-miR-4722-5p
- hsa-miR-4458
- hsa-miR-3927-3p
- hsa-let-7i-5p
